# Olig2 (oligodendrocyte transcription factor 2)

Organism: Mus musculus
Source: ChIP-Atlas target genes
Method: ChIP-seq peaks within 1 kb of the transcription start site, averaged over public experiments; at most 1,000 genes are listed

Genes ranked by mean peak score (1000):
Atg2a, Amd2, Amd1, Clip1, Ankrd11, Mrpl34, Abhd8, Fgd4, Uggt1, Serinc1, Tmtc4, Cpap, Pbx4, Cks2, Smim18, Pomt2, Gstz1, Txndc9, Eif5b, Poglut3, Ubn2, Tceal9, Mars2, Nwd1, Pcx,
Plekhb1, Ralgps1, Naca, Smim7, Slc35h1, Aanat, Ube2g2, Mcc, Cdc45, Ttll5, Erg28, Umad1, Rpa3, Rorc, Drc2, Dglucy, Tsku, Mafa, Ttc7, Hspa1b, Mrps7, Gga3, Cxxc1, Aco1, Zfp141,
Prkar1a, Cdk11b, Ndufs5, Gar1, Spg7, Miga2, Clasp2, Htr3a, Arid4a, Tfap4, Hspa1l, Hspa1a, Ppp1r10, Myh14, Eef1ece2, Eef1akmt4, Alg3, Exosc9, Surf6, Smim5, Gm973, Pacs2, Entpd2, Nr1d2, Btbd17,
Kif21a, Neil1, Miip, Fv1, Frmd4a, Fam110a, Pigz, Zscan25, Sdf2l1, Slc26a6, Tgfbrap1, AI597479, Kifc3, Cox5a, Adamtsl2, Ints9, Hmbox1, Tmem131l, Ephb3, Bbs2, Nfatc2, Etfdh, 4930579G24Rik, Ankrd6, Ndrg1,
Cdk20, Uba6, Gdpd1, Cln5, Abcb6, Sez6l, Trappc2b, Slc10a6, Ptbp1, Psat1, Mrps18b, Hacl2, Spag9, Zfp637, Dnajc1, Fra10ac1, Fhl2, Lyrm1, Dcun1d3, Tacr1, Pgm2, Hes6, Uvssa, Map1lc3b, Cfap298,
Cux1, Mnat1, Tedc2, Rbm39, Tnfaip6, Ect2, Zfp983, Crkl, Sppl2b, Hydin, Mrps9, Clcn3, Rimbp3, Idnk, Gpr88, Zfp473, Vrk3, Plec, Plcd4, Phf20l1, LTO1, Tgoln2, Tgoln1, Abr, Csdc2,
Gspt1, Kazald1, Spring1, Rnft2, Limch1, Ppox, Rhoj, Azin1, Slc17a5, Xkr4, Wdr37, Rps29, Zfp433, Gm32687, Lrtm2, Akt2, H4c14, Lypla1, P2ry2, Cox5b, Med21, Ednrb, Tmem86a, Zfp513, Syt17,
Esco1, Foxp2, Ndufa6, Vps26c, Tmod2, Taok2, Esd, Coq7, Dzip3, Cip2a, Zbtb18, Tpd52l2, Dhcr7, Tpp2, Kctd3, Ccdc171, Romo1, Nfs1, Chordc1, Cntn6, Akap13, Nectin3, Pdia3, Catsper2, Slc25a18,
Krtap10-33, Gpr20, Mdc1, Sat1, Wfs1, Pnrc2, Micos10, Ubac2, Ghrh, Wwp1, Fdxacb1, Cfap68, Gpr155, Kdm4c, Nktr, Sgk1, Cdcp2, Dnlz, Mccc2, Tiparp, Diaph3, Lratd1, Naa35, Tmem65, Ago3,
Rtkn, Ccdc9b, Slc2a13, Cyth1, Apc, Mlycd, Cbx5, Chst12, Btbd8, Rpia, Plekhm3, Pierce2, Ccpg1, Xpot, Rnf114, Pnrc1, Arhgap24, Fbxl17, Ncald, Castor2, Zfp41, Zfp655, Erich6, Mafb, 1700113H08Rik,
Zbtb7b, Gale, N4bp2, Nynrin, Pcm1, Mutyh, Trim62, Trpm3, Il6, Cdc5l, Map2k6, Cacng7, Sh3bgrl, Fancd2, Emc3, Hes5, Ank2, Neurod1, Smim14, Megf8, Gpr107, Tcerg1, Angel2, Grap2, Ypel3,
Evi5, Alpl, Zfp30, P4ha1, Ncapd2, Mrpl51, Dusp6, Tmem120b, Xndc1, Rnf121, Strn3, Toe1, Ptcd2, Mrps27, Fez1, Snx27, Nacc2, Jakmip2, Slc25a10, Nfkbia, Coa4, Septin3, T2, Pkp4, Slc61a1,
Ercc4, Mks1, Khdc4, Nuak1, Rasgrp3, Kcnip3, Zfp948, Def8, Zfp369, Tafa5, Tigd5, Eef1d, Tet2, Cirbp, Dcaf5, L3mbtl2, Nanos1, Gss, Hnrnpf, Rab5b, Clcn4, Tef, Thg1l, Hspa14, Cdnf,
Dctn6, Ak1, Asxl2, Xbp1, Sspn, Gm2237, Fem1c, Sbk1, Ogdh, Kcne5, Clptm1l, Birc5, Map4k1, Eif3k, Tubgcp3, Il15ra, Chgb, Rbm24, Smarca2, Mmut, Cenpq, Usp28, Tmem229b, Pde4b, Lrp8,
Dpyd, Arhgap39, Sgta, Adgra1, Lsm7, Syvn1, Cycs, Mapk9, Stox2, Sap18b, Sap18, Utp14b, Acsl3, Entpd6, Tmem80, Deaf1, Magi1, Dap, Mrgpre, Akr1e1, Trim67, Cd276, Peli1, Il1rap, Gm3696,
Cs, Gpm6b, Nnt, Rsph3a, Zfp715, Rpl27, Rbm22, Bhlhe22, Med13, Atxn7l1, Snx17, Eif2b4, Yrdc, Cilk1, 1110065P20Rik, Zfp607b, Mapre2, Abcf1, Nceh1, Prune2, Akap10, Prrc2b, Top3b, Scamp5, Inpp5a,
Slc29a1, Samtor, Gm3411, Dhrs7, Msi1, Rufy3, Rb1cc1, Golga7, Ercc5, Vps16, Pced1a, Stk32c, Lrrc27, Tbc1d1, Septin9, Rnasek, Gm10406, Ube2d1, Kcnab2, Dgcr6, Elof1, Pbxip1, Ranbp2, Cmpk1, Atp5mc2,
Rbfox2, Mccc1, Srsf5, Rbbp9, Zfp934, Rptor, Vcpkmt, Mrpl42, Gm10509, Arhgef2, Atf7ip, Vgll3, Npat, Atm, Nsun6, Atosa, Tm2d3, Parp16, BC029722, Gpaa1, Myt1, Setx, Cmtm5, Cstf2t, Kmt2e,
Pde1a, Tmem184c, Mia, Sap130, Zfp963, Tmem229a, Yme1l1, Mastl, Map2, Gcnt2, Bmf, Mettl2, Repin1, Cacna2d4, Micu2, 2510009E07Rik, Papolg, Mideas, Ppdpf, Arhgef39, Pnma1, Maff, Ubtf, Mios, Rgr,
Napepld, Xpo6, Invs, Erp44, Fbxl13, Armc10, Phykpl, Fign, Poldip3, Hspbp1, Cnot10, Ing4, Fam171b, Fasn, Dgcr2, Sesn1, Tma7, Ccdc51, Camk2a, H4c9, Oip5, Nusap1, Cat, Synj1, Cep57l1,
Trappc11, Rwdd4a, Actb, Btbd10, Prkcb, Trip4, Tmem59, Tceanc2, Nudcd1, Eny2, Lix1, Ube2k, Wdr27, 1600012H06Rik, Slc44a2, Prkdc, Mcm4, Mapk14, Hace1, Krtap10-22, Crtc3, Gadd45g, Gtf3c5, Cpxm2, Urod,
Hectd3, Orc4, Mbd5, Hdac9, Rsbn1, Top1mt, H2az2, Fmn1, Dcaf15, Rbl2, Etfrf1, Dnai7, Slc25a32, Dcaf13, Dpysl2, Afdn, Clns1a, Mtch2, AW549877, Arhgap18, Lig4, Nckap5l, Comtd1, Txnl4b, Dhx38,
Scg3, Ttll7, Ammecr1l, Fa2h, Hes1, Rtkn2, Sin3a, Rad51, Ptpn23, Slc25a25, Abtb3, Rpl41, Tomt, Lamtor1, Gm3739, Mob4, Ap4s1, Ctr9, Ado, Xpr1, Eif1ad, Banf1, Dclk1, Sorbs2, Tmem203,
Ndor1, Ankrd40, Sytl2, Mrpl11, Rpf1, Isca1, Slain2, Ran, Ccdc148, Arl6ip5, Chst11, Zfp938, Gramd1b, Usf1, Utp25, Pus3, Ddx25, Lsm14b, Mt3, Chkb, Ncbp2, Ncbp2as2, Abcg2, Bckdk, Tatdn2,
Atosb, Amz1, Marchf4, Zfp869, Zfp146, Vps51, Tstd2, Ncbp1, Tmem165, Noazfp, Slc25a11, Rnf167, Tmcc3, Gpr19, Nufip2, Nbeal1, Krtap10-31, Orc5, Arf3, Rnf19b, Krtap10-23, Zmynd8, Astn1, Rbm14, Gm21992,
Alkbh3, Wdtc1, Nob1, Slc2a6, Mnd1, Ubash3b, Smim13, Tmem167b, Zfp566, Crot, Rsad2, Ift22, Lyrm2, Etv5, Pdia5, Naa80, Ypel5, Cry2, Gpr62, Daxx, Cisd2, Gpr150, Gm3752, Slc25a5, Tmem121b,
Tesk2, Tab2, Pknox1, Sgsm1, Vgll4, Zfp28, Pcyt1a, Fig4, Ak9, Pnkd, Hlcs, Atad2b, Krtap16-1, Gng4, Rsad1, Apba1, Krtap10-28, Tubd1, Rps6kb1, Optc, Nsg2, Dstyk, Schip1, Rcan1, Dop1b,
Arl2, Thap1, Gpr146, P3h4, Pnpla8, Nap1l2, Coq2, Tasp1, Pgs1, Kif1a, Rspry1, Psme3ip1, Nkain4, Pgp, Htra2, Kdm1a, Scrn1, Ptp4a1, Mboat2, Ppp1r37, Ptcd3, Polr1a, Plpp7, Eml6, Mtus1,
Tmeff2, Slc35f5, H2bc27, Arg1, Slc5a6, Atraid, Necap1, Fkbp10, Zc3h12c, Bdh1, Gopc, Per2, Krtap5-4, Uba52, Krtap10-21, Cep41, Hyal3, Tshr, Ifitm2, Caap1, Tchp, Gmfb, Fabp5, Ptpn13, Bicd1,
Ints8, Usp21, Apobec2, Smug1, Odc1, Lrrn2, Ep400, Trp53, Polr2c, Cdk4, Tm9sf4, Zfp870, Eef2k, Recql4, Lrrc14, Lmbr1l, Srp54a, Rpl32, Cplx2, Capn10, Fosl2, Rcor2, Med27, Mgat1, Col16a1,
Gatd1, Rxrg, Eif4g2, Tnrc6b, Dlgap4, Wbp4, Rnase13, Zbtb12, Mtmr6, Pgrmc2, Trim2, Tmed4, Gtf3c2, Auh, Layn, Trp53rka, Nphp4, Pdzrn4, Usp50, Simc1, Yipf2, Timm29, Zcchc8, Rab1a, Zfp354b,
Synrg, Fbxl19, Sfpq, Pdss1, C1qtnf5, Acss2, Rbm4b, Map9, Rae1, Cox18, Exoc4, Frg2f1, Foxj3, Eif2d, Sp1, Snx3, Nuf2, Ubb, Tctn2, Primpol, Casp3, Fam227a, Cby1, Pkd1, Btf3l4,
Ankef1, Selenok, Clock, Mei1, Zfp24, Nap1l1, Krtap10-34, Tspan11, Elf1, Rbm27, Rccd1, Tmem101, Wdr62, Rsph1, Bche, Sapcd2, Cklf, Ap3s2, P2ry12, Dennd6b, Prkag2, Kpna3, Scd1, Gm3325, Mthfr,
Clcn6, Zc3h6, Rabl6, Armc5, Zfp696, Ppp1r7, Pask, Tonsl, Fut1, Fgf21, Mrps14, Rimbp2, Dennd1b, Fgf1, Ppme1, Pak5, C2cd3, Cetn4, Bbs12, Rrm2, Mfng, Glo1, Rabl2, Wwc1, Trappc2l,
Galns, Snx16, Rdh13, Asf1a, Scamp4, Adat3, Lsamp, Leo1, Prr13, Adhfe1, Sec62, Timp2, Creld2, Alg12, Zfp808, Nr4a2, Zcchc9, Tspan17, Borcs6, Cpsf6, Dus2, Ddx28, Psmd4, Mlh1, Epm2aip1,
Prpf18, Tsen2, Glrx, Bace2, Dimt1, Gm3636, Prpf19, Ddi2, Rsu1, A430033K04Rik, Kcnn2, Ublcp1, Iftap, BC048562, Herc2, Gpsm2, Fam110b, Ttll1, Mogs, Ablim1, Ntaq1, Sart3, Iscu, Zfp866, Nxn,
Mbd1, Tmed8, Samd15, Tnfrsf19, Top6bl, Arfgef1, Adamts8, Hsp90ab1, Cand2, Zfp638, Rpusd4, Sir2l1, Cd164, Mlf1, Tut1, Gm3667, Ip6k1, Cog2, Zfp846, Zfp398, Cnnm2, Megf9, Sf3b6, Rnf2, Emd,
H6pd, Zfp180, Gm5148, H4f16, Ube2f, Arfgap2, Eif2b2, Birc6, Tmco1, Rab18, Vapa, Gm1604b, Mark2, Dclre1c, Mis12, Derl2, Zkscan5, Jpt1, Pnma8b, Rap2a, Stat3, B3galt4, Cstf3, Mkrn3, Adgb,
Fkbp3, Ppp5c, Ndufs2, Fam111a, Afg2a, Rita1, Nudt6, Ddx54, Nr2f6, Rab6a, Snrnp70, Tbrg1, Card10, Samd4b, Gmfg, Ctps1, Acbd5, Lrrtm2, Zbtb6, Orai1, Adnp, Psmc2, Zfp692, Ptpa, Crat,
Aasdh, Arnt, Caprin2, Naa25, Smim11, Drc8, Cars2, Pcyox1l, Cblb, Dgat2, Snn, Myo10, Ift38, 1700037C18Rik, Srp54c, Srp54b, Vkorc1, Xpa, Fam204a, Lgr6, Fam149a, Syn1, Med9, Smndc1, Fam131a
